Vision Disability
Homo sapiens, DisGeNET, curated associations

UMLS: C3489704
Class: Disease or Syndrome

Associated genes (6):
- ATXN7 (ataxin 7): score 0.30; CTD; 1 papers
- TTPA (alpha tocopherol transfer protein): score 0.30; CTD; 1 papers
- CLN6 (CLN6 transmembrane ER protein): score 0.30; CTD; 1 papers
- TSEN34 (tRNA splicing endonuclease subunit 34): score 0.30; CTD; 1 papers
- TSEN2 (tRNA splicing endonuclease subunit 2): score 0.30; CTD; 1 papers
- TSEN54 (tRNA splicing endonuclease subunit 54): score 0.30; CTD; 1 papers
